Organism: Homo sapiens
Source: Enrichr
Each entry lists genes read from a pathway figure of a published paper.

YY1, SP1, USP7, UHRF1, E2F1, FOXM1, E2F8 (PMC5584303 F2)
YES1, SRC, EGF, STAT3, FAS, EGFR (PMC6102278 F8)
CBS, BHMT, MTHFR, HPD, PPL, GNMT (PMC7961611 F1)
BAD, ILK, PTEN, BRAF, SHE, VASP (PMC5587377 F2)
FOSL2, DGAT2, ELOVL6, TBC1D8, NR1H4, SLC20A1, TAF6, FGFR2 (PMC5366136 F4)
SHH, SMO, SUFU, PTCH1, BMI1, GLI1 (PMC5588108 F3)
FASN, IGFBP3, IGF1, TSC2, TSC1, MTOR (PMC5588661 F1)
CEBPA, ARG1, LEP, PADI4, ASL, STAT6, TCF3, FOLR3 (PMC5589605 F4)
IL4R, STAT3, STAT4, IL10RA, STAT6, JAK3, TYK2, JAK2 (PMC5601173 F3)
PTPRS, SRC, EGF, STAT3, MYC, EGFR (PMC5590227 F1)
MYD88, CXCR4, HMGB1, TLR4, IGF1R (PMC5590639 F9)
IRS1, GAB1, PTEN, GRB2, MTOR, EGFR, IGF1R (PMC5591558 F3)
EGF, SRF, HRAS, GRB2, ELK1 (PMC2949446 F1)
COQ3, COQ2, COG7, COQ7, COQ6 (PMC5592666 F2)
BMPR2, JUN, RALA, SMAD1, MAPK14 (PMC5593197 F6)
RHEB, PTEN, GAPT, EGFR, EIF2A, ATF4 (PMC5593678 F2)
GSK3B, RHEB, BAD, BAX, PTEN, TSC2, DEPTOR (PMC5593690 F1)
LATS2, LATS1, AGO2, GC, LARP4 (PMC5594516 F9)
PC, CPB2, PCX, F12, F2, PLG (PMC5594543 F4)
IL10, LAG3, CD4, STAT3, BTLA (PMC5595144 F2)
MYD88, TRAF6, IRF3, TRADD, FADD, MTOR (PMC5595361 F4)
NRAS, BAD, CDK4, MITF, PTEN, BRAF (PMC5595802 F1)
FDPS, MVK, GGPS1, CRPPA, MVD (PMC5595898 F6)
TBK1, IRF3, BAX, STAT6, CGAS (PMC5596246 F3)
SMAD3, FGFR1, FRS2, TGFBR1, MAP4K4, TGFBR2 (PMC5596544 F8)
BAX, CHAC2, ATF6, BID, ATF4 (PMC5596586 F6)
RET, PDGFRA, VHL, VEGFC, PTEN (PMC4973254 F5)
TH, BDNF, DRD1, DRD2, DRD4 (PMC5597488 F5)
SOCS3, ATF2, E2F1, PTEN, MAPK14, JAK2 (PMC5597599 F1)
RNF168, STAT3, XRCC4, ATM, LIG4, RNF8, ATR, ATRIP (PMC5597736 F1)
ZAP70, STAT1, STAT2, IRF9, TYK2, JAK1 (PMC4606200 F1)
SELPLG, BCL6, SELL, TBX21, S1PR1, CCR7, ICOS, FOXO1 (PMC4673119 F1)
MBD4, SMUG1, DNMT3A, DNMT3B, TDG, DNMT1, TDG-PS (PMC5600869 F4)
WWOX, SMAD3, SMAD2, APC, SMAD4 (PMC8067556 F1)
DSP, GSK3B, CAT, NF2, PKP2 (PMC5601168 F2)
EGF, SMO, MYC, PTCH1, PTEN, MTOR, GLI1, EGFR (PMC5601171 F5)
C4B, C5, C6, C7, C9, TCN1, C4A, C3 (PMC4451739 F2)
LYN, SYK, PLCG2, FYN, GRB2, LAT (PMC84916 F8)
TGFB1, EGF, FAS, IFNG, STAT6, NOS2, BID, IDO1 (PMC5601305 F1)
DBP, PTH, VDR, TIRAP, PAM, GC, CSK (PMC5603903 F8)

Collection: PFOCR Pathways 2023
